fungal-type cell wall
Homo sapiens, Harmonizome dataset COMPARTMENTS Text-mining Protein Localization Evidence Scores

A rigid yet dynamic structure surrounding the plasma membrane that affords protection from stresses and contributes to cell morphogenesis, consisting of extensively cross-linked glycoproteins and carbohydrates. The glycoproteins may be modified with N- or O-linked carbohydrates, or glycosylphosphatidylinositol (GPI) anchors; the polysaccharides are primarily branched glucans, including beta-linked and alpha-linked glucans, and may also include chitin and other carbohydrate polymers, but not cellulose or pectin. Enzymes involved in cell wall biosynthesis are also found in the cell wall. Note that some forms of fungi develop a capsule outside of the cell wall under certain circumstances; this is considered a separate structure. (Gene Ontology, GO_0009277)

Set type: cellular component
Association: protein-cellular component associations from automated text-mining of biomedical literature
Measurement: association by text-mining

Genes (10):
GCN1, PIGC, EDF1, IL4I1, MBL2, TREH, SKAP2, SDHB, RDH11, ALB
